# L-serine metabolic process

Organism: Arabidopsis thaliana
Source: Gene Ontology annotations
Aspect: biological process
Evidence codes: IDA direct assay; ISS sequence or structural similarity

The chemical reactions and pathways involving L-serine, the L-enantiomer of serine, i.e. (2S)-2-amino-3-hydroxypropanoic acid.

Genes annotated directly (3):
- PSP (3-phosphoserine phosphatase): involved in, ISS
- SHM1 (serine transhydroxymethyltransferase 1): involved in, IDA PMID:21976482
- SHM2 (serine hydroxymethyltransferase 2): involved in, IDA PMID:21976482

Further genes annotated to more specific terms (7):
EDA9, PSAT, AT2G17630, AT5G04120, EMB1075, PGDH, AT3G19480

Identifier: GO:0006563
Synonyms: L-serine metabolism
Parent terms: is a proteinogenic amino acid metabolic process
Child terms with annotated genes: L-serine biosynthetic process (7); L-serine catabolic process (1)
